Gene set: casp5
Organism: Homo sapiens
Source: Harmonizome dataset GeneRIF Biological Term Annotations
Set type: biological term
Association: gene-biological term associations from literature-supported statements describing functions of genes
Measurement: association by literature curation
caspase 5, apoptosis-related cysteine peptidase. This gene encodes a member of the cysteine-aspartic acid protease (caspase) family. Sequential activation of caspases plays a central role in the execution-phase of cell apoptosis. Caspases exist as inactive proenzymes which undergo proteolytic processing at conserved aspartic residues to produce two subunits, large and small, that dimerize to form the active enzyme. Overexpression of the active form of this enzyme induces apoptosis in fibroblasts. Max, a central component of the Myc/Max/Mad transcription regulation network important for cell growth, differentiation, and apoptosis, is cleaved by this protein; this process requires Fas-mediated dephosphorylation of Max. The expression of this gene is regulated by interferon-gamma and lipopolysaccharide. Alternatively spliced transcript variants have been identified for this gene. [provided by RefSeq, Aug 2010] (NCBI Entrez Gene Database, 838)

Genes (4):
- RBBP8 (RB binding protein 8, endonuclease)
- CASP5 (caspase 5)
- CASP8 (caspase 8)
- TNFRSF10A (TNF receptor superfamily member 10a)
